Organism: Homo sapiens
Source: Harmonizome dataset COSMIC Cell Line Gene CNV Profiles
Set type: cell line
Association: gene-cell line associations by copy number variation of gene across cell lines
Measurement: copy number variation by microarray

High copy number (1):
CSMD1

Low copy number (37):
LOC284661, MIR1233-2, GOLGA8B, OR4C12, LOC440040, OR4C13, TRIM64C, TRIM49B, FOLH1, OR4B1, OR4C45, OR4X2, OR4S1, OR4C3, PTPRJ, OR4A47, OR4X1, MCHR2, LOC646813, SMIM1, GFOD3P, CEP104, CCDC27, C1orf174, LRRC47,
DFFB, LOC441601, TP73, CHEK2P2, HERC2P7, GOLGA8CP, GOLGA6L6, POTEB, NF1P2, NBEAP1, HERC2P3, EEF1DP3

Gene list: D-542MG
